Kinase: PRKD1 (protein kinase D1)
Organism: Homo sapiens
Source: PTMsigDB
Category: kinase substrate sites curated by PhosphoSitePlus

Substrates and sites (50):
- AKT1 (AKT serine/threonine kinase 1): S473; T308
- AP2B1 (adaptor related protein complex 2 subunit beta 1): Y277; S258
- ARFIP1 (ARF interacting protein 1): S132
- ATP7B (ATPase copper transporting beta): S1453; S1121; S481; S478
- BAD (BCL2 associated agonist of cell death): S99; S75; S118
- CACNA1C (calcium voltage-gated channel subunit alpha1 C): S1981
- CERT1 (ceramide transporter 1): S132
- CFL1 (cofilin 1): S3
- CREB1 (cAMP responsive element binding protein 1): S119; S98
- CTNNB1 (catenin beta 1): T120; T112
- CTTN (cortactin): S298; S348
- DLC1 (DLC1 Rho GTPase activating protein): S1244
- DNM1L (dynamin 1L): S637
- HDAC5 (histone deacetylase 5): S498; S259
- HDAC7 (histone deacetylase 7): S486; S155; S358
- HSPB1 (heat shock protein family B (small) member 1): S82
- HSPB6 (heat shock protein family B (small) member 6): S16
- ITGB4 (integrin subunit beta 4): T1736
- JUN (Jun proto-oncogene, AP-1 transcription factor subunit): S63
- KAT7 (lysine acetyltransferase 7): T97; T331
- KCNH2 (potassium voltage-gated channel subfamily H member 2): S284
- MAP3K5 (mitogen-activated protein kinase kinase kinase 5): T838
- MAP4K1 (mitogen-activated protein kinase kinase kinase kinase 1): S171
- MARK2 (microtubule affinity regulating kinase 2): S400
- MBP (myelin basic protein): S162
- MFF (mitochondrial fission factor): S172; S275; S155
- MYBPC3 (myosin binding protein C3): S304
- OSBP (oxysterol binding protein): S240
- OXTR (oxytocin receptor): S261
- PAK4 (p21 (RAC1) activated kinase 4): S99; S474
- PI4KB (phosphatidylinositol 4-kinase beta): S294; S294
- PIK3R1 (phosphoinositide-3-kinase regulatory subunit 1): S154
- PIP4K2A (phosphatidylinositol-5-phosphate 4-kinase type 2 alpha): T376
- PIP5K1C (phosphatidylinositol-4-phosphate 5-kinase type 1 gamma): S448
- PPP1R14A (protein phosphatase 1 regulatory inhibitor subunit 14A): T38
- PRKD1 (protein kinase D1): S910; S738; S742
- PTRH2 (peptidyl-tRNA hydrolase 2): S5; S87
- RABEP1 (rabaptin, RAB GTPase binding effector protein 1): S407
- REM1 (RRAD and GEM like GTPase 1): S18
- RIN1 (Ras and Rab interactor 1): S351; S292
- RTKN (rhotekin): S435
- SACK1G (scaffolding CK1 anchoring protein G): S356
- SNAI1 (snail family transcriptional repressor 1): S11
- SPHK2 (sphingosine kinase 2): S421; S419
- SSH1 (slingshot protein phosphatase 1): S978; S402; S937
- TCAP (titin-cap): S157; S161
- TFAP2A (transcription factor AP-2 alpha): S258; S326
- TLR4 (toll like receptor 4): S790
- TLR5 (toll like receptor 5): S805
- VASP (vasodilator stimulated phosphoprotein): S157; S322
